# Xrn2 (5'-3' exoribonuclease 2)

Organism: Mus musculus
Source: TransmiR v3, ChIP-seq

Level 1: binding at a predicted promoter (2):
mmu-mir-101c, mmu-mir-6546

Level 2: binding at a promoter supported by high-throughput data (6):
- mmu-mir-3473e
- mmu-mir-1960
- mmu-mir-7013
- mmu-mir-8094
- mmu-mir-6975
- mmu-mir-186
